Organism: Homo sapiens
Source: DSigDB
Evidence: text mining of abstracts

Genes named with it (4):
- B3GAT1 (beta-1,3-glucuronyltransferase 1): PMID 25090823, 25105088, 24184669, 24603643, 20824481, 23863585
- P2RY2 (purinergic receptor P2Y2): PMID 23414148, 23984894, 20871394, 21772101, 20091591, 24323437
- PPT1 (palmitoyl-protein thioesterase 1): PMID 22425650, 22425650, 20724484, 24969614, 21947834, 22825501
- HTR3A (5-hydroxytryptamine receptor 3A): PMID 23414148, 23614072, 23647207, 24129597, 24363841, 24128813

Compound: Onicit
